Organism: Rattus norvegicus
Source: Rat Genome Database disease ontology annotations
Evidence codes: ISO sequence orthology

Genes annotated directly (4):
- Aqp1 (aquaporin 1): ISO PMID:27487831
- Htr5a (5-hydroxytryptamine receptor 5A): ISO PMID:27487831
- Kcns1 (potassium voltage-gated channel, modifier subfamily S, member 1): ISO PMID:27487831
- Slc4a10 (solute carrier family 4 member 10): ISO from CTD PMID:18165320

Further genes annotated to more specific terms (3):
Bdnf Ppara Tgfb1

Disease: intracranial hypertension
A brain disease that is characterized by high pressure inside the skull, the brain tissue and cerebrospinal fluid, has symptom headache, has symptom vomiting, has symptom altered mental status, has symptom papilledema.
Identifier: DOID:9428
Synonyms: elevated ICP (intracranial pressure); Elevated Intracranial Pressure; ICP (intracranial pressure) elevation; ICP (intracranial pressure) increase; intracranial pressure increase; raised intracranial pressure
Parent terms: is a brain disease
Child terms with annotated genes: hypertensive encephalopathy (3)
